# UMI-77

Organism: Homo sapiens
Source: Probes & Drugs

Targets (25):
- FFP: biochemical pActivity 4.4
- POS-1: biochemical pActivity 4.68
- RAD51 (RAD51 recombinase): biochemical pActivity 6.61
- NFE2L2 (NFE2 like bZIP transcription factor 2): biochemical pActivity 4.83
- RTT109: biochemical pActivity 6.89
- BCL2A1 (BCL2 related protein A1): biochemical pActivity 5.27
- TGR: biochemical pActivity 5.25
- NSD2 (nuclear receptor binding SET domain protein 2): biochemical pActivity 5.78
- FBXO3 (F-box protein 3): biochemical pActivity 5.15
- KMT2A (lysine methyltransferase 2A): biochemical pActivity 4.15
- KEAP1 (kelch like ECH associated protein 1): biochemical pActivity 4.83
- GOPC (golgi associated PDZ and coiled-coil motif containing): biochemical pActivity 4.55
- POLB (DNA polymerase beta): biochemical pActivity 4.05
- BCL2L2 (BCL2 like 2): biochemical pActivity 5.09
- BCL2 (BCL2 apoptosis regulator): biochemical pActivity 4.79
- BLM (BLM RecQ like helicase): biochemical pActivity 4.55
- KAT2A (lysine acetyltransferase 2A): biochemical pActivity 5.92
- EP300 (EP300 lysine acetyltransferase): biochemical pActivity 6.48
- MEN1 (menin 1): biochemical pActivity 4.15
- DNAB: biochemical pActivity 5.86
- MCL1 (MCL1 apoptosis regulator, BCL2 family member): biochemical pActivity 6.31; cellular pActivity 5.73
- BCL2L1 (BCL2 like 1): biochemical pActivity 4.48
- CFTR (CF transmembrane conductance regulator): biochemical pActivity 4.55
- PHKA2 (phosphorylase kinase regulatory subunit alpha 2): biochemical pActivity 5.45
- MEX-5: biochemical pActivity 5.09
